Organism: Drosophila melanogaster
Source: Gene Ontology annotations
Aspect: molecular function
Evidence codes: IDA direct assay; IEA electronic annotation; ISS sequence or structural similarity

Genes annotated directly (12):
- Akr1B (Aldo-keto reductase 1B): enables, IEA; ISS
- CG13833 (uncharacterized protein): enables, IEA
- CG2065 (uncharacterized protein): enables, IDA PMID:19520149; IEA; ISS
- CG2070 (uncharacterized protein): enables, IDA PMID:19520149; IEA; ISS
- CG30491 (uncharacterized protein): enables, IDA PMID:19520149; IEA; ISS
- CG30495 (uncharacterized protein): enables, IEA; ISS; ISS PMID:19520149
- CG3842 (uncharacterized protein): enables, IDA PMID:19520149; ISS
- CG7675 (uncharacterized protein): enables, ISS
- firl (firelighter): enables, IEA
- Ldsdh1 (Lipid droplet subset dehydrogenase 1): enables, IEA
- naz (nazgul): enables, IEA; ISS
- Rdh1 (Retinol dehydrogenase 1): enables, IDA PMID:19520149; IEA; ISS

GO term: all-trans-retinol dehydrogenase (NADP+) activity
Catalysis of the reaction: all-trans-retinol + NADP+ = all-trans-retinal + NADPH + H+.
Identifier: GO:0052650
Synonyms: NADP-retinol dehydrogenase activity
Parent terms: is a alcohol dehydrogenase (NADP+) activity
